GO term: telomeric repeat DNA binding
Species: Candidozyma auris
Database: Gene Ontology annotations
Description: Any molecular function by which a gene product interacts selectively and non-covalently with a telomeric DNA repeat sequence.
Identifier: GO:0042162
Synonyms: telomeric repeat binding
Parent terms: is a sequence-specific DNA binding
Child terms with annotated genes: double-stranded telomeric DNA binding (1); single-stranded telomeric DNA binding (3)
Aspect: molecular function
Evidence codes: IEA electronic annotation

Genes annotated directly (3):
- B9J08_001236: enables, IEA
- CJI97_000880: enables, IEA
- CJI97_004015: enables, IEA

Further genes annotated to more specific terms (4):
B9J08_000862, B9J08_004302, B9J08_004432, CJI97_004364
